Organism: Homo sapiens
Source: DisGeNET, all sources
Class: Congenital Abnormality

Score 0.1 to 0.3 (10):
CYP11B1, CYP19A1, DHCR24, HSD3B2, POR, SRY, TBX15, TNXB, WT1, MKS1

Disease: Ambiguous genitalia, female
UMLS: C4025891
